Organism: Rattus norvegicus
Source: miEAA, GO Annotations indirect mature

microRNAs (12):
rno-miR-124-3p, rno-miR-132-3p, rno-miR-144-3p, rno-miR-17-5p, rno-miR-21-3p, rno-miR-21-5p, rno-miR-212-3p, rno-miR-216a-5p, rno-miR-26a-5p, rno-miR-26b-5p, rno-miR-351-5p, rno-miR-98-5p

microRNA set: cellular response to leptin stimulus (GO:0044320)
